# cataract 9 multiple types

Organism: Saccharomyces cerevisiae S288C
Source: Alliance of Genome Resources disease annotations
Evidence codes: IEA electronic annotation

A cataract that has material basis in autosomal recessive or autosomal dominant inheritance of heterozygous or homozygous mutation in the CRYAA gene, which encodes alpha-A-crystallin, on chromosome 21q22.

Associated genes (1):
- YHP1 (Yhp1p): implicated via orthology, IEA based on PITX3 (Hsa)

Identifier: DOID:0110266
Synonyms: Cataract 9, multiple types, with or without microcornea; CRYAA-related disorder; CTRCT9
Parent terms: is a autosomal dominant disease; is a autosomal recessive disease; is a cataract
